Excitatory amino acid transporter 2 (SLC1A2)
Therapeutic Target Database, literature-reported target

Gene: SLC1A2
Synonyms: Solute carrier family 1 member 2; Sodium-dependent glutamate/aspartate transporter 2; Glutamate/aspartatetransporter II; Glutamate/aspartate transporter II; GLT1; EAAT2
Class: Dicarboxylate/amino acid:cation symporter
Function: Functions as a symporter that transports one amino acid molecule together with two or three Na(+) ions and one proton, in parallel with the counter-transport of one K(+) ion. Mediates Cl(-) flux that is not coupled to amino acid transport; this avoids the accumulation of negative charges due to aspartate and Na(+) symport. Essential for the rapid removal of released glutamate from the synaptic cleft, and for terminating the postsynaptic action of glutamate. Sodium-dependent, high-affinity amino acid transporter that mediates the uptake of L-glutamate and also L-aspartate and D-aspartate.

Drugs by highest clinical status
Investigative: WAY-213613 (inhibitor); threo-3-methylglutamate (inhibitor); [3H]ETB-TBOA (modulator); DL-TBOA (inhibitor); SYM2081 (inhibitor); D-aspartic acid (modulator)
